Gene group: Vasohibin family (VASH)
Species: Homo sapiens
Database: HGNC gene groups
Description: Vasohibins (VASH1 and VASH2) were originally identified as angiogenesis regulators. They have since been shown to act as SVBP-dependent tubulin detyrosinating enzymes. References: PMID:28886304, PMID:29146868, PMID:29146869.
Identifier: HGNC group 3666
Parent terms: subgroup of Tubulin carboxypeptidase families

Members (2):
- VASH1 (vasohibin 1)
- VASH2 (vasohibin 2)
